Organism: Homo sapiens
Source: miEAA, miRPathDB GO Biological process mature

microRNAs (1):
hsa-miR-744-5p

microRNA set: axis elongation involved in somitogenesis
